Organism: Homo sapiens
Source: Harmonizome dataset GeneSigDB Published Gene Signatures
Set type: PubMedID
Association: gene-PubMedID associations by PubMedID of publication reporting gene signature
Measurement: association by data aggregation

Genes (83):
- AFF2 (ALF transcription elongation factor 2)
- BACH2 (BACH transcriptional regulator 2)
- BCL6 (BCL6 transcription repressor)
- BCL7A (BAF chromatin remodeling complex subunit BCL7A)
- BICD1 (BICD cargo adaptor 1)
- BIK (BCL2 interacting killer)
- BLNK (B cell linker)
- BMP7 (bone morphogenetic protein 7)
- CAMK2D (calcium/calmodulin dependent protein kinase II delta)
- CAV1 (caveolin 1)
- CCDC69 (coiled-coil domain containing 69)
- CCR1 (C-C motif chemokine receptor 1)
- CD79B (CD79b molecule)
- CDCA7 (cell division cycle associated 7)
- CDK13 (cyclin dependent kinase 13)
- CNR1 (cannabinoid receptor 1)
- COL4A2 (collagen type IV alpha 2 chain)
- COLGALT2 (collagen beta(1-O)galactosyltransferase 2)
- DAPK1 (death associated protein kinase 1)
- DCAF12 (DDB1 and CUL4 associated factor 12)
- DMTF1 (cyclin D binding myb like transcription factor 1)
- DNMT3A (DNA methyltransferase 3 alpha)
- DTNBP1 (dystrobrevin binding protein 1)
- E2F5 (E2F transcription factor 5)
- ELL3 (elongation factor for RNA polymerase II 3)
- ETS1 (ETS proto-oncogene 1, transcription factor)
- FAM131C (family with sequence similarity 131 member C)
- FCRLA (Fc receptor like A)
- FNBP1 (formin binding protein 1)
- GCSAM (germinal center associated signaling and motility)
- GPM6B (glycoprotein M6B)
- HOXB6 (homeobox B6)
- IRAG2 (inositol 1,4,5-triphosphate receptor associated 2)
- JDP2 (Jun dimerization protein 2)
- KIFC3 (kinesin family member C3)
- METAP2 (methionyl aminopeptidase 2)
- METTL18 (methyltransferase 18, RPL3 N3(tau)-histidine)
- MIER3 (MIER family member 3)
- MIIP (migration and invasion inhibitory protein)
- MYBL1 (MYB proto-oncogene like 1)
- MYO10 (myosin X)
- NAV1 (neuron navigator 1)
- NEXN (nexilin F-actin binding protein)
- NOMO1 (NODAL modulator 1)
- NR3C1 (nuclear receptor subfamily 3 group C member 1)
- OSBPL10 (oxysterol binding protein like 10)
- PAIP2 (poly(A) binding protein interacting protein 2)
- PAK1 (p21 (RAC1) activated kinase 1)
- PAWR (pro-apoptotic WT1 regulator)
- PAX5 (paired box 5)
- PECAM1 (platelet and endothelial cell adhesion molecule 1)
- PILRB (paired immunoglobin like type 2 receptor beta)
- PLCG2 (phospholipase C gamma 2)
- PLEKHA2 (pleckstrin homology domain containing A2)
- PLEKHF2 (pleckstrin homology and FYVE domain containing 2)
- PRDM15 (PR/SET domain 15)
- PRKCE (protein kinase C epsilon)
- PXK (PX domain containing serine/threonine kinase like)
- PYGL (glycogen phosphorylase L)
- QSOX2 (quiescin sulfhydryl oxidase 2)
- RASGRP4 (RAS guanyl releasing protein 4)
- RDH13 (retinol dehydrogenase 13)
- RGS13 (regulator of G protein signaling 13)
- RHOH (ras homolog family member H)
- RPN1 (ribophorin I)
- RRM2B (ribonucleotide reductase regulatory TP53 inducible subunit M2B)
- SMARCB1 (SWI/SNF related BAF chromatin remodeling complex subunit B1)
- SMIM20 (small integral membrane protein 20)
- SPRED2 (sprouty related EVH1 domain containing 2)
- SRSF5 (serine and arginine rich splicing factor 5)
- SYPL1 (synaptophysin like 1)
- TCL6 (T cell leukemia/lymphoma 6)
- THEMIS2 (thymocyte selection associated family member 2)
- TLE1 (TLE family member 1, transcriptional corepressor)
- TMEM131L (transmembrane 131 like)
- TMEM184B (transmembrane protein 184B)
- TMEM243 (transmembrane protein 243)
- UCHL1 (ubiquitin C-terminal hydrolase L1)
- USP6NL (USP6 N-terminal like)
- WDR91 (WD repeat domain 91)
- ZC3H6 (zinc finger CCCH-type containing 6)
- ZCCHC7 (zinc finger CCHC-type containing 7)
- ZNF827 (zinc finger protein 827)

Gene set: 17573669-SuppTable1
Study: PMID:17573669
Link: http://genesigdb.org/genesigdb/signaturedetail.jsp?signatureId=17573669-SuppTable1
